Organism: Mus musculus
Source: MSigDB 2026.2.Mm, GO biological process

Members (11):
Urah Uox Nt5c1a Tk2 Adk Xdh Dck Pnp Ada Nt5c Dguok

Gene set: GOBP_DAMP_METABOLIC_PROCESS
dAMP metabolic process
Exact source: GO:0046053
